# branched-chain amino acid biosynthetic process

Organism: Schizosaccharomyces pombe
Source: Gene Ontology annotations
Aspect: biological process
Evidence codes: IBA biological aspect of ancestor; IEA electronic annotation

The chemical reactions and pathways resulting in the formation of amino acids containing a branched carbon skeleton, comprising isoleucine, leucine and valine.

Genes annotated directly (5):
- ilv5 (acetohydroxyacid reductoisomerase): involved in, IEA
- ilv6 (acetolactate synthase regulatory subunit Ilv6): involved in, IEA; IBA
- eca39 (branched chain amino acid aminotransferase Eca39): involved in, IEA
- ilv1 (acetolactate synthase catalytic subunit): involved in, IEA
- ilv3 (dihydroxy-acid dehydratase): involved in, IEA; IBA

Further genes annotated to more specific terms (4):
leu2, tda1, leu3, leu1

Identifier: GO:0009082
Synonyms: branched chain family amino acid anabolism; branched chain family amino acid biosynthesis; branched chain family amino acid biosynthetic process; branched chain family amino acid formation; branched chain family amino acid synthesis
Parent terms: is a branched-chain amino acid metabolic process; is a carboxylic acid biosynthetic process
Child terms with annotated genes: L-leucine biosynthetic process (7); L-valine biosynthetic process (5); L-isoleucine biosynthetic process (5)
